Organism: Rattus norvegicus
Source: Alliance of Genome Resources disease annotations
Evidence codes: IEA electronic annotation

Associated genes (1):
- Atad1 (ATPase family, AAA domain containing 1): implicated via orthology, IEA based on ATAD1 (Hsa)

Disease: hyperekplexia 4
A hyperekplexia that is characterized by extreme hypertonia, stiff and rigid appearance and that has material basis in homozygous mutation in the ATAD1 gene on chromosome 10q23.
Identifier: DOID:0080581
Synonyms: ATAD1-related condition; HKPX4
Parent terms: is a autosomal recessive disease; is a hyperekplexia
